# Related to SORBS1

Organism: Homo sapiens
Source: Enrichr library Enrichr Users Contributed Lists 2020
Set type: gene lists contributed by users
Resource: https://maayanlab.cloud/Enrichr

Genes (11):
- ARF4 (ARF GTPase 4)
- COG5 (component of oligomeric golgi complex 5)
- DERL1 (derlin 1)
- G3BP2 (G3BP stress granule assembly factor 2)
- PPP3CA (protein phosphatase 3 catalytic subunit alpha)
- RAB4A (RAB4A, member RAS oncogene family)
- SERBP1 (SERPINE1 mRNA binding protein 1)
- SLC30A5 (solute carrier family 30 member 5)
- SLC39A6 (solute carrier family 39 member 6)
- SYPL1 (synaptophysin like 1)
- UBE2B (ubiquitin conjugating enzyme E2 B)
